# CUAAAGA

Organism: Homo sapiens
Source: miEAA, miRBase Seed family mature

microRNAs (1):
- hsa-miR-4744
